# substantia nigra reticulata, isthmic part

Organism: Mus musculus
Source: Enrichr library Allen Brain Atlas
Set type: genes expressed above or below the brain average in a brain structure
Resource: http://www.brain-map.org/

Up-regulated or higher (301):
Ddit4l, Retsat, Aldh3a1, Taf1a, Slain2, Neurog3, Grin2d, Alg9, Art4, Chrnb1, Ccna1, P2ry2, Tnni3k, Or4q3, Cpxm2, Cngb3, Lsm12, Ifitm3, Crx, Mtrr, Kcnd3, Sack1b, Mst1, Sardh, Ggt1,
Adrb2, Ccne2, Suv39h2, Foxf1, Enam, Dppa4, Chtf18, Slc10a4, Cd200r1, Slc27a3, Ccl19, Bmal2, Foxm1, Gpr55, MAGEA11, Cdc42ep5, Mageb16, Arrdc5, Slc6a3, Il21, Tbc1d23, Bpifb6, Il2rg, Sema4d, Tcf21,
Gys2, Ppih, Cd320, Gfpt2, Parp12, Trim50, Clrn3, Fbln1, Nupr1, Rps27l, Accs, Adamts1, Zfp263, Surf6, Lss, Sycn, Angptl7, Ghrl, Laptm5, Styxl1, Ntn1, Exosc3, Prr11, Ldoc1, Vav1,
Ebf2, Rbpms2, Il13ra2, Chic2, Ripk3, Hmg20b, P2rx3, Foxs1, Arsk, Lrfn3, Pnpla2, Btn2a2, Serping1, Ceacam20, Efcab5, Ahnak, Fgfr4, Cnn1, Isl2, Mgp, Cd300ld, Alox15, Hmgcs2, Opn1mw, Lefty2,
Slc6a13, P2ry10, Dusp19, Timd4, Klkb1, Atg7, Tmc6, Notch3, UGT2B28, Asf1b, Exd1, Tspo2, Abcc12, Iapp, Tmem125, Slc24a1, Ptger2, Tnfrsf17, Slc6a12, Gpr142, Ino80c, Pygl, Myl9, Plod1, Cdc6,
Nek5, Commd8, Foxa1, Cftr, Spata19, Cideb, Nat8, Tekt4, Zfp354a, Gpx5, Cav1, Usp50, Pms1, Arpc1b, Gucy2c, LOC100129520, Upk3b, Bcl3, St6gal1, Myom1, Rab8a, Pabpc4l, Gk2, Slc28a3, Cst6,
Rnase4, Cd209b, Mylk, Aldh1a1, Lix1, Kel, D2hgdh, Col1a2, Chrnb3, Ythdf2, Hgd, HIST2H3A, Anxa1, Jag1, Papln, SAA2-SAA4, Vwa1, Rtn4ip1, Slc46a2, Aspn, Npc1l1, Igf2, Nr1h3, Slc13a3, F13b,
Scn9a, Dhrs7c, Vim, Slc6a18, Det1, Cripto, Cryba1, Cst11, Itln1, Kdm2b, Pirb, Pip, Gpr65, Ccdc63, Ftcd, Marveld2, Myocd, C1qtnf6, Sft2d2, Nphp1, Igfbp3, Il13ra1, Baiap2l1, Gfi1, Nipsnap3a,
Tesmin, Letmd1, Akr1b10, Myoc, Sytl4, Fgf3, Smarca4, Htr6, Thbd, Pilra, Rubcnl, SLCO1A2, Cd74, Fbxl4, Slc25a24, Fcrl5, Ntsr1, Lair1, Ca3, Fbxo32, Lrrc69, Rida, Nup42, Aif1l, Pld1,
Lmln, Wdr72, Bcs1l, Ccs, Zfp618, Ccdc83, Cyp2e1, Matn1, Chrm5, B3gnt8, Tlr2, Nfkb2, Pxmp4, Krt14, Cdca7, Spem1, Slc16a3, Rsbn1l, Ung, Dpy19l2, Eno4, Arhgap19, Lsm2, Aldh1l2, Arl9,
Pafah2, Ccl22, F2, Zfp711, Ccnb1, Phospho2, Gfap, Nkain4, Dydc1, Shroom1, C6ORF211, Hhat, Or4m1, Chad, Susd3, Arg1, Catsper3, Rac2, Pign, Zfp42, CSHL1, Tnfrsf14, Emp3, C19ORF81, Wfdc8,
Icam1, Or52b4, Mmp9, Slc17a2, Fcgrt, Ggcx, Unc13c, Or5a1, Gpat2, Foxred2, Galnt5, G3bp1, Gnb1l, Brdt, Cd79b, Nkg7, Tmem38b, Nrg4, En1, Ucp1, Serpini2, Itih2, Ube2g2, Sass6, Kif18b,
LOC81691

Down-regulated or lower (300):
Uggt2, Pabpn1, Zfp445, Rbfox1, Ccnk, Hsp90ab1, Garnl3, Ldha, Gria4, Rnf25, Atp6v1c1, Ror2, Ywhah, Plk5, Phf3, Kat2a, Caskin1, Kif2a, Rab14, Mphosph10, Zfp800, Zbtb2, Chd8, Sgip1, Pdss1,
Rrm1, Ganab, Rhot1, Rtf1, Ube2c, Zfp451, Pigx, Rtn3, Rnf112, Pkp2, Hdac8, Lag3, Utp18, Sf3b1, Psme3ip1, Myo9b, Dph3, Tcf20, Grb2, SLCO6A1, Arl16, Rab28, Nmnat2, Sp4, Ywhaz,
Pink1, Shank2, Pcdh7, INS, Dgkd, Adam15, Lrfn2, Hus1b, Zfp771, Man1b1, Polr3b, Tbcb, Dyrk1b, Sntg1, Kbtbd11, Lrpap1, Plbd2, Smc3, Srsf2, Shc4, Nell2, Slc35f3, Ndrg4, Tmem41a, Ddx6,
Qrich1, Grin1, Stxbp5, Atp5pb, Ipo9, Dusp18, Ubtf, Dbn1, Scrn1, Gapdh, Grem2, Map3k12, Pdap1, Nectin1, C15ORF41, Def8, Rasa1, Ophn1, Evx1, REG1B, Odf2, Snrnp200, Atp6v0c, Fam117b, Tomm34,
Wasf1, Slc43a3, Rps6ka2, Ca8, Sf3a3, C11ORF58, Anks4b, Glg1, Zfp804a, Dock3, Actr1b, Rad21, Eif2s2, Kcnk7, Prepl, Btbd9, Ppia, Clptm1, Add2, Nrxn1, Pik3cb, Cct3, Adrm1, Spock1, Hsph1,
Hdgfl2, Plpbp, Cdk12, Nktr, Synj2bp, Gtf2a1, Cltc, Dnmt1, Stip1, Amt, Gas2l3, Imp3, Usp36, Prkar1b, ZNF3, Sbds, Cntnap2, Rack1, Zdhhc21, C8ORF34, Akap11, Golga2, Qsox2, Grip1, Cspp1,
Ruvbl1, Pkd1, Egln1, Snrpd1, Grm7, Mthfs, Gpi1, Sdhb, Smchd1, Fer1l5, Ralgapb, Ehd2, Stom, Igf2r, Pak1ip1, Rflnb, Rprm, Actr8, Kif24, Vdac1, Kdm2a, Pcm1, Grid1, Zfp365, Apbb1,
Tbk1, Cdh2, Rsph6a, Gon4l, Pspc1, Fktn, Stox2, Ppp3r1, Gna14, Phc3, Hps1, Spred2, Zmym3, Timm13, Zfp366, Clk2, Pdp1, Smap2, Nsg1, Prdm10, Ticam2, Khdrbs2, Ppp1r15b, Bcas2, Adgrl3,
Golga7b, Prpf38b, L3mbtl3, Dlg5, Astn2, LOC102288414, Sst, Arhgap32, Limk1, Cdc50a, Stx1b, Fam120b, Atp8a1, Chchd2, Gabrg3, Mapk10, Trio, Arhgef17, Kcnt1, Acin1, Ift88, Amigo1, Stra8, Vegfa, Rhbdl3,
Tnrc6b, Abtb1, Grb14, Rxrg, Sfpq, Atp1a1, Timm22, Snx33, Ptprn, Exoc8, Rtl5, Dctn1, Srp72, Gab3, Huwe1, Cct5, Ntf5, Ntaq1, Dgcr8, Safb, Npvf, Mdga2, Usp7, Dlx3, Sesn3,
Sergef, Cntfr, Adnp, Slc6a17, Dync2i1, Gpr35, FCGR1A, Upf3a, Tpd52l2, Smpd3, Ift46, Crmp1, Camk2b, Setdb1, Rab21, Clasp2, Rpl13a, Grm4, C16ORF45, Cyld, Ube2l3, Cadm3, Galnt14, C1galt1c1, Ppp3ca,
Ube4b, Cuedc1, Trappc8, Vmac, Rev3l, Aven, Cdh7, Ints11, Tm2d2, Hgs, Fras1, Vps26c, Rpl21, Nprl3, Cacna1g, Dcaf8, Glipr1l2, Gprasp1, Hcn1, ZNF23, Urm1, Uba2, Pnma8b, Egr4, Unc80
